# negative regulation of signal transduction

Organism: Homo sapiens
Source: Gene Ontology annotations
Aspect: biological process
Further genes annotated only to more specific terms: 1356
Evidence codes: EXP inferred from experiment; IBA biological aspect of ancestor; IDA direct assay; IEA electronic annotation; IGI genetic interaction; IMP mutant phenotype; ISS sequence or structural similarity; NAS non-traceable author statement; TAS traceable author statement

Any process that stops, prevents, or reduces the frequency, rate or extent of signal transduction.

Genes annotated directly (20):
- SOCS5 (suppressor of cytokine signaling 5): involved in, NAS PMID:10773671
- MIR185 (microRNA 185): involved in, IDA (causally upstream of negative regulation of cell migration) PMID:26316588
- NLRP12 (NLR family pyrin domain containing 12): involved in, IDA PMID:16203735
- GGNBP2 (gametogenetin binding protein 2): involved in, IBA
- UBASH3B (ubiquitin associated and SH3 domain containing B): involved in, IBA
- MPIG6B (megakaryocyte and platelet inhibitory receptor G6b): involved in, IDA PMID:18955485
- INPP5D (inositol polyphosphate-5-phosphatase D): involved in, IBA
- MOCS2 (molybdenum cofactor synthesis 2): involved in, IDA PMID:26705305
- BRAP (BRCA1 associated protein): involved in, IDA PMID:14724641
- ACVR1 (activin A receptor type 1): involved in, IMP PMID:9884026
- IGFBP3 (insulin like growth factor binding protein 3): involved in, NAS PMID:11940579
- SRMS (src-related kinase lacking C-terminal regulatory tyrosine and N-terminal myristylation sites): involved in, TAS
- MBIP (MAP3K12 binding inhibitory protein 1): involved in, IDA PMID:26705305
- ERBB3 (erb-b2 receptor tyrosine kinase 3): involved in, IDA PMID:11389077
- MIR181B1 (microRNA 181b-1): involved in, IGI with FPR2 (occurs in macrophage) PMID:25505240
- SOCS2 (suppressor of cytokine signaling 2): involved in, IDA PMID:11781573
- KIF26A (kinesin family member 26A): involved in, ISS; IEA
- HHIP (hedgehog interacting protein): involved in, IDA PMID:19561609; IEA
- PTPN1 (protein tyrosine phosphatase non-receptor type 1): involved in, TAS
- VHL (von Hippel-Lindau tumor suppressor): involved in, EXP PMID:23338840

Genes annotated directly: involved in, IEA (14):
DUSP3 DDIT4 GSK3A CD22 NOL3 SIGIRR TRAIP LRRK2 DDIT4L NFKBIL1 HSPA8 GSK3B OVOL3 OVOL2

Identifier: GO:0009968
Synonyms: down regulation of signal transduction; down-regulation of signal transduction; downregulation of signal transduction
Parent terms: is a regulation of signal transduction; is a negative regulation of cell communication; is a negative regulation of signaling; is a negative regulation of response to stimulus
Regulates: negatively regulates signal transduction
Child terms with annotated genes: negative regulation of cytokine-mediated signaling pathway (104); negative regulation of platelet-derived growth factor receptor signaling pathway (14); negative regulation of receptor guanylyl cyclase signaling pathway (5); negative adaptation of signaling pathway (19); termination of signal transduction (3); negative regulation of Wnt signaling pathway (165); negative regulation of vascular endothelial growth factor receptor signaling pathway (11); negative regulation of lipopolysaccharide-mediated signaling pathway (17); negative regulation of toll-like receptor signaling pathway (24); negative regulation of toll-like receptor 2 signaling pathway (6); negative regulation of toll-like receptor 4 signaling pathway (21); negative regulation of toll-like receptor 5 signaling pathway (1); negative regulation of toll-like receptor 6 signaling pathway (1); negative regulation of fibroblast growth factor receptor signaling pathway (18); negative regulation of insulin-like growth factor receptor signaling pathway (8); negative regulation of G protein-coupled receptor signaling pathway (74); negative regulation of Notch signaling pathway (37); negative regulation of Toll signaling pathway (2); negative regulation of smoothened signaling pathway (29); negative regulation of insulin receptor signaling pathway (40); negative regulation of antigen receptor-mediated signaling pathway (45); negative regulation of neurotrophin TRK receptor signaling pathway (2); negative regulation of cytokine activity (4); negative regulation of growth hormone receptor signaling pathway (3); negative regulation of transmembrane receptor protein serine/threonine kinase signaling pathway (182); negative regulation of GDF15-GFRAL signaling pathway (1); extracellular negative regulation of signal transduction (2); negative regulation of glutamate receptor signaling pathway (2); negative regulation of vascular endothelial growth factor signaling pathway (17); negative regulation of signal transduction in absence of ligand (23); negative regulation of ERBB signaling pathway (37); negative regulation of ephrin receptor signaling pathway (1); negative regulation of Fas signaling pathway (5); negative regulation of hepatocyte growth factor receptor signaling pathway (1); negative regulation of intracellular signal transduction (776); negative regulation of receptor signaling pathway via STAT (39); negative regulation of apolipoprotein A-I-mediated signaling pathway (1); negative regulation of Fc-gamma receptor signaling pathway involved in phagocytosis (1); negative regulation of CD40 signaling pathway (2); negative regulation of integrin-mediated signaling pathway (4); negative regulation of apoptotic signaling pathway (197)
